Disease: SPASTIC TETRAPLEGIA AND AXIAL HYPOTONIA, PROGRESSIVE
Species: Rattus norvegicus
Database: Rat Genome Database disease ontology annotations
Description: An autosomal recessive neurologic disorder characterized by onset of severe and progressive motor dysfunction in the first year of life. Affected individuals have severe axial hypotonia combined with spastic tetraplegia, hyperekplexia, hypertonia, and myokymia, reflecting upper motor neuron involvement.
Identifier: DOID:9000578
Synonyms: progressive spastic tetraplegia and axial hypotonia; SOD1 DEFICIENCY, AUTOSOMAL RECESSIVE; STAHP
Parent terms: is a hereditary spastic paraplegia; is a Muscle Hypotonia
Evidence codes: ISO sequence orthology

Genes annotated directly (1):
- Sod1 (superoxide dismutase 1): ISO from OMIM; ISO from ClinVar PMID:15050437
